negative regulation of double-strand break repair
Homo sapiens, Harmonizome dataset GO Biological Process Annotations

Any process that stops, prevents or reduces the frequency, rate or extent of double-strand break repair. (Gene Ontology, GO_2000780)

Link: http://amigo.geneontology.org/amigo/term/GO:2000780
Set type: biological process
Association: gene-biological process associations from curated gene annotations
Measurement: association by literature curation

Genes (8):
HMGA2 OTUB1 PARPBP POLQ RNF169 TRIP12 TWIST1 UBR5
